Organism: Homo sapiens
Source: miEAA, miRBase Cluster precursor

microRNAs (2):
hsa-mir-3909 hsa-mir-6069

microRNA set: chr22 35335640 35336799
